Disease: prostate carcinoma in situ
Species: Mus musculus
Database: Alliance of Genome Resources disease annotations
Description: An in situ carcinoma that is located in the prostate.
Identifier: DOID:8634
Synonyms: carcinoma in situ of prostate; Intraepithelial Prostatic Neoplasias; Prostatic Intraepithelial Neoplasia; Prostatic Intraepithelial Neoplasm; Prostatic Intraepithelial Neoplasms
Parent terms: is a prostate carcinoma; is a in situ carcinoma
Evidence codes: IEA electronic annotation

Associated genes (37):
- Amacr (alpha-methylacyl-CoA racemase): marker via orthology, IEA based on AMACR (Hsa)
- Apex1 (apurinic/apyrimidinic endonuclease 1): marker via orthology, IEA based on APEX1 (Hsa)
- Areg (amphiregulin): marker via orthology, IEA based on AREG (Hsa)
- Atm (ataxia telangiectasia mutated): marker via orthology, IEA based on ATM (Hsa)
- Aurka (aurora kinase A): marker via orthology, IEA based on AURKA (Hsa)
- Aurkb (aurora kinase B): marker via orthology, IEA based on AURKB (Hsa)
- Btg2 (BTG anti-proliferation factor 2): marker via orthology, IEA based on BTG2 (Hsa)
- Carm1 (coactivator-associated arginine methyltransferase 1): marker via orthology, IEA based on CARM1 (Hsa)
- Cdkn1b (cyclin dependent kinase inhibitor 1B): marker via orthology, IEA based on CDKN1B (Hsa)
- Creb3l4 (cAMP responsive element binding protein 3-like 4): marker via orthology, IEA based on CREB3L4 (Hsa)
- Csf1r (colony stimulating factor 1 receptor): marker via orthology, IEA based on CSF1R (Hsa)
- Cyp19a1 (cytochrome P450, family 19, subfamily a, polypeptide 1): implicated via orthology, IEA based on CYP19A1 (Hsa)
- Esr1 (estrogen receptor 1 (alpha)): implicated via orthology, IEA based on Esr1 (Rno)
- Esr2 (estrogen receptor 2 (beta)): implicated via orthology, IEA based on Esr2 (Rno)
- Fgf6 (fibroblast growth factor 6): marker via orthology, IEA based on FGF6 (Hsa)
- Fgf8 (fibroblast growth factor 8): implicated via orthology, IEA based on FGF8 (Hsa)
- Flt1 (FMS-like tyrosine kinase 1): marker via orthology, IEA based on FLT1 (Hsa)
- Fzd4 (frizzled class receptor 4): marker via orthology, IEA based on FZD4 (Hsa)
- Gstp1 (glutathione S-transferase, pi 1): marker via orthology, IEA based on Gstp1 (Rno)
- Gstp2 (glutathione S-transferase, pi 2): marker via orthology, IEA based on Gstp1 (Rno)
- Hdac1 (histone deacetylase 1): marker via orthology, IEA based on HDAC1 (Hsa)
- Igf1 (insulin-like growth factor 1): marker via orthology, IEA based on Igf1 (Rno)
- Lef1 (lymphoid enhancer binding factor 1): marker via orthology, IEA based on LEF1 (Hsa)
- Lrp1 (low density lipoprotein receptor-related protein 1): marker via orthology, IEA based on Lrp1 (Rno)
- Map2k4 (mitogen-activated protein kinase kinase 4): marker via orthology, IEA based on MAP2K4 (Hsa)
- Map2k6 (mitogen-activated protein kinase kinase 6): marker via orthology, IEA based on MAP2K6 (Hsa)
- Map2k7 (mitogen-activated protein kinase kinase 7): marker via orthology, IEA based on MAP2K7 (Hsa)
- Phb1 (prohibitin 1): marker via orthology, IEA based on PHB1 (Hsa)
- Prss8 (serine protease 8 (prostasin)): marker via orthology, IEA based on PRSS8 (Hsa)
- Ptgs2 (prostaglandin-endoperoxide synthase 2): marker via orthology, IEA based on PTGS2 (Hsa)
- Rela (Rela proto-oncogene, NFKB subunit): marker via orthology, IEA based on RELA (Hsa)
- Rxra (retinoid X receptor alpha): marker via orthology, IEA based on Rxra (Rno)
- Slc30a4 (solute carrier family 30 (zinc transporter), member 4): marker via orthology, IEA based on SLC30A4 (Hsa)
- Smad4 (SMAD family member 4): marker via orthology, IEA based on SMAD4 (Hsa)
- St14 (suppression of tumorigenicity 14 (colon carcinoma)): marker via orthology, IEA based on ST14 (Hsa)
- Timp4 (tissue inhibitor of metalloproteinase 4): marker via orthology, IEA based on TIMP4 (Hsa)
- Trp63 (transformation related protein 63): marker via orthology, IEA based on TP63 (Hsa)
